# Autoinflammatory Syndrome

Organism: Homo sapiens
Source: DisGeNET, all sources
Class: Disease or Syndrome

Score 0.1 to 0.3 (4):
- IL1A (interleukin 1 alpha)
- IL1B (interleukin 1 beta)
- MEFV (MEFV innate immunity regulator, pyrin)
- NLRP3 (NLR family pyrin domain containing 3)

Score below 0.1, mostly text-mined (21):
TNF TNFRSF1A IL1RN MVK NLRP12 HLA-B PSTPIP1 NLRC4 CASP1 GLI3 IFNG PAPPA STAT3 TNFAIP3 RIPK1 WDR1 IL36RN ADA2 NOD2 OTULIN G6PC3

UMLS: C3890737
